Organism: Homo sapiens
Source: miEAA, miRTarBase mature

microRNAs (1):
- hsa-miR-335-5p

microRNA set: SLC7A13
